Organism: Mus musculus
Source: miEAA, GO Annotations indirect mature

microRNAs (137):
mmu-miR-669m-5p, mmu-miR-301a-3p, mmu-miR-31-5p, mmu-miR-669h-3p, mmu-miR-136-5p, mmu-miR-297b-5p, mmu-miR-124-3p, mmu-miR-495-3p, mmu-miR-1896, mmu-miR-3089-5p, mmu-miR-669b-5p, mmu-miR-3108-5p, mmu-miR-16-5p, mmu-miR-34b-5p, mmu-miR-344d-3p, mmu-miR-344e-3p, mmu-miR-26a-5p, mmu-miR-5101, mmu-miR-3473a, mmu-miR-132-3p, mmu-miR-206-3p, mmu-miR-190a-5p, mmu-miR-144-3p, mmu-miR-669i, mmu-miR-223-3p,
mmu-miR-30a-5p, mmu-miR-466f-5p, mmu-miR-466f-3p, mmu-miR-466m-5p, mmu-miR-381-3p, mmu-miR-539-5p, mmu-miR-3064-5p, mmu-miR-653-5p, mmu-miR-3113-5p, mmu-miR-669n, mmu-miR-1a-3p, mmu-miR-466l-3p, mmu-miR-466b-3p, mmu-miR-592-5p, mmu-miR-759, mmu-miR-146a-3p, mmu-miR-129-2-3p, mmu-miR-297a-5p, mmu-miR-23a-5p, mmu-miR-486a-5p, mmu-miR-669j, mmu-miR-511-3p, mmu-miR-452-5p, mmu-miR-149-5p, mmu-miR-425-5p,
mmu-miR-466h-5p, mmu-miR-335-3p, mmu-miR-466i-3p, mmu-miR-340-5p, mmu-miR-466j, mmu-miR-129-5p, mmu-miR-675-3p, mmu-miR-5098, mmu-miR-148a-3p, mmu-miR-297c-5p, mmu-miR-804, mmu-miR-369-3p, mmu-miR-5135, mmu-miR-1192, mmu-miR-216a-5p, mmu-miR-181a-5p, mmu-miR-18a-5p, mmu-miR-687, mmu-miR-374b-5p, mmu-miR-3572-3p, mmu-miR-24-3p, mmu-miR-544-5p, mmu-miR-696, mmu-miR-691, mmu-miR-7023-3p,
mmu-let-7d-5p, mmu-miR-3473c, mmu-miR-3097-5p, mmu-miR-466o-3p, mmu-miR-1843b-5p, mmu-miR-758-3p, mmu-miR-1b-5p, mmu-miR-467f, mmu-miR-152-3p, mmu-miR-129-1-3p, mmu-miR-7068-3p, mmu-miR-1195, mmu-miR-126a-5p, mmu-miR-19a-3p, mmu-miR-365-3p, mmu-miR-15a-5p, mmu-miR-3082-5p, mmu-miR-362-5p, mmu-miR-6365, mmu-miR-764-3p, mmu-miR-494-3p, mmu-miR-448-3p, mmu-miR-568, mmu-miR-22-3p, mmu-miR-3057-5p,
mmu-miR-9-5p, mmu-miR-669k-3p, mmu-miR-21a-5p, mmu-miR-669c-3p, mmu-miR-466m-3p, mmu-miR-7073-3p, mmu-miR-382-5p, mmu-miR-205-5p, mmu-miR-669f-3p, mmu-miR-150-5p, mmu-miR-3085-3p, mmu-miR-324-3p, mmu-miR-451a, mmu-miR-17-5p, mmu-miR-7b-5p, mmu-miR-139-5p, mmu-miR-301b-3p, mmu-miR-30d-5p, mmu-miR-1894-3p, mmu-miR-20a-5p, mmu-miR-217-5p, mmu-miR-665-3p, mmu-miR-362-3p, mmu-let-7b-5p, mmu-miR-466q,
mmu-miR-410-3p, mmu-miR-124-5p, mmu-miR-329-3p, mmu-miR-7018-3p, mmu-miR-30e-5p, mmu-miR-26b-5p, mmu-miR-499-5p, mmu-miR-466c-3p, mmu-miR-466p-3p, mmu-miR-214-3p, mmu-miR-19b-3p, mmu-miR-3074-5p

microRNA set: synapse assembly (GO:0007416)
